# smooth muscle cell of the pulmonary artery, lung

Organism: Homo sapiens
Source: Human Reference Atlas ASCT+B tables
Organ: lung

Gene markers (7):
COL1A2, DCN, HEY2, MFAP4, NOTCH3, NTRK3, PLN

Located in: arterial system smooth muscle
